RNY5P1 (Homo sapiens): relations recorded in curated interaction databases

RNY5P1 interacts with RIGI (BioGRID) [PMID 32513696].